METYROSINE
Homo sapiens, DSigDB

Evidence: approved drug, PubChem bioassay activity

Targets (6):
- CYP2D6 (cytochrome P450 family 2 subfamily D member 6 (gene/pseudogene))
- CYP2C9 (cytochrome P450 family 2 subfamily C member 9)
- CYP2C19 (cytochrome P450 family 2 subfamily C member 19)
- CYP3A4 (cytochrome P450 family 3 subfamily A member 4)
- TH (tyrosine hydroxylase)
- CYP1A2 (cytochrome P450 family 1 subfamily A member 2)
